# Coffin-Siris syndrome 1

Organism: Rattus norvegicus
Source: Rat Genome Database disease ontology annotations
Evidence codes: ISO sequence orthology; ISS sequence or structural similarity

A Coffin-Siris syndrome that has material basis in an autosomal dominant mutation of the ARID1B gene on chromosome 6q25.3.

Genes annotated directly (11):
- Sox11 (SRY-box transcription factor 11): ISO from ClinVar PMID:25741868
- Arid1b (AT-rich interaction domain 1B): ISO from OMIM; ISO from ClinVar PMID:10361086; ISO from ClinVar PMID:16199547; 1 more
- Arid1a (AT-rich interaction domain 1A): ISO from ClinVar PMID:22426308
- Arsl (arylsulfatase L): ISO from ClinVar PMID:18348268
- Smarca4 (SWI/SNF related BAF chromatin remodeling complex subunit ATPase 4): ISO from ClinVar PMID:25741868
- Sox4 (SRY-box transcription factor 4): ISO from ClinVar PMID:25741868
- Smarca2 (SWI/SNF related BAF chromatin remodeling complex subunit ATPase 2): ISO from ClinVar PMID:22366787
- Smarcc2 (SWI/SNF related BAF chromatin remodeling complex subunit C2): ISO from ClinVar PMID:25741868
- Bicra (BRD4 interacting chromatin remodeling complex associated protein): ISO from ClinVar PMID:25741868
- Plin4 (perilipin 4): ISO from ClinVar PMID:25741868
- Arid2 (AT-rich interaction domain 2): ISO from ClinVar PMID:25741868

Identifier: DOID:0070042
Synonyms: ARID1B-related bafopathy; ARID1B-related condition; ARID1B-related disorder; autosomal dominant mental retardation 12; CSS1; HHID
Parent terms: is a Coffin-Siris syndrome
